# GMP metabolic process

Organism: Candida tropicalis MYA-3404
Source: Gene Ontology annotations
Aspect: biological process
Evidence codes: IEA electronic annotation

The chemical reactions and pathways involving GMP, guanosine monophosphate.

Genes annotated directly (1):
- GUA1 (GMP synthase (glutamine-hydrolyzing)): acts upstream of or within, IEA

Identifier: GO:0046037
Synonyms: GMP metabolism
Parent terms: is a purine ribonucleotide metabolic process; is a purine ribonucleoside monophosphate metabolic process
Child terms with annotated genes: GMP biosynthetic process (1)
